Relations of Homo sapiens OR52W1 in curated interaction databases, through Pathway Commons

OR52W1 interacts with PROZ (IntAct/BioGRID) [PMID 28514442, 33961781].